# cytochrome c-heme linkage (GO:0018063)

Organism: Homo sapiens
Source: miEAA, GO Annotations indirect mature

microRNAs (28):
hsa-miR-122-5p, hsa-miR-1252-5p, hsa-miR-130b-3p, hsa-miR-148a-3p, hsa-miR-148b-3p, hsa-miR-152-3p, hsa-miR-153-3p, hsa-miR-3148, hsa-miR-3609, hsa-miR-3613-3p, hsa-miR-3616-5p, hsa-miR-362-5p, hsa-miR-4524b-3p, hsa-miR-4635, hsa-miR-4668-5p, hsa-miR-4670-3p, hsa-miR-500b-5p, hsa-miR-501-5p, hsa-miR-548ah-5p, hsa-miR-548az-5p, hsa-miR-548t-5p, hsa-miR-5591-3p, hsa-miR-573, hsa-miR-595, hsa-miR-651-3p,
hsa-miR-6882-5p, hsa-miR-8070, hsa-miR-93-5p
